# alpha-tubulin binding

Organism: Schizosaccharomyces pombe
Source: Gene Ontology annotations
Aspect: molecular function
Evidence codes: IBA biological aspect of ancestor

Binding to the microtubule constituent protein alpha-tubulin.

Genes annotated directly (1):
- alp21 (tubulin-specific chaperone cofactor E): enables, IBA

Identifier: GO:0043014
Synonyms: alpha tubulin binding
Parent terms: is a tubulin binding
